DNA-directed RNA polymerase I complex (GO:0005736)
Caenorhabditis elegans, WormEnrichr library GO Cellular Component 2018

Set type: genes annotated to a Gene Ontology cellular component

Genes (12):
F10E9.4 rpac-19 rpac-40 rpb-10 rpb-12 rpb-5 rpb-6 rpb-8 rpoa-1 rpoa-12 rpoa-2 rpoa-49
